Gene set: AMMECR1-IT1
Species: Homo sapiens
Database: Enrichr library lncHUB lncRNA Co-Expression
Set type: genes whose expression correlates most with the named gene across public RNA-seq samples
Resource: https://amp.pharm.mssm.edu/lnchub/

Genes (100):
- ATRX (ATRX chromatin remodeler)
- BIRC6 (baculoviral IAP repeat containing 6)
- TAS2R50 (taste 2 receptor member 50)
- TMPPE (transmembrane protein with metallophosphoesterase domain)
- SLC60A2 (solute carrier family 60 member 2)
- SPMIP2 (sperm microtubule inner protein 2)
- RC3H1 (ring finger and CCCH-type domains 1)
- ZNF708 (zinc finger protein 708)
- BDP1 (BDP1 general transcription factor IIIB subunit)
- NHLRC2 (NHL repeat containing 2)
- TAS2R4 (taste 2 receptor member 4)
- CCDC144A (coiled-coil domain containing 144A)
- RBM41 (RNA binding motif protein 41)
- SPDYE16 (speedy/RINGO cell cycle regulator family member E16)
- BTBD18 (BTB domain containing 18)
- NKTR (natural killer cell triggering receptor)
- OR1B1 (olfactory receptor family 1 subfamily B member 1)
- ZNF782 (zinc finger protein 782)
- SPDYE5 (speedy/RINGO cell cycle regulator family member E5)
- BLTP1 (bridge-like lipid transfer protein family member 1)
- VPS13C (vacuolar protein sorting 13 homolog C)
- SPDYE1 (speedy/RINGO cell cycle regulator family member E1)
- TAS2R20 (taste 2 receptor member 20)
- ZNF891 (zinc finger protein 891)
- ZNF506 (zinc finger protein 506)
- ZNF852 (zinc finger protein 852)
- ERCC6L2 (ERCC excision repair 6 like 2)
- ARID1B (AT-rich interaction domain 1B)
- NFAT5 (nuclear factor of activated T cells 5)
- USP34 (ubiquitin specific peptidase 34)
- ZNF484 (zinc finger protein 484)
- ANKRD61 (ankyrin repeat domain 61)
- INTS6 (integrator complex subunit 6)
- UBN2 (ubinuclein 2)
- ZNF26 (zinc finger protein 26)
- ZNF460 (zinc finger protein 460)
- TAS2R19 (taste 2 receptor member 19)
- ZNF91 (zinc finger protein 91)
- ATXN3 (ataxin 3)
- TAS2R46 (taste 2 receptor member 46)
- C11orf65 (chromosome 11 open reading frame 65)
- PHC3 (polyhomeotic homolog 3)
- ZNF124 (zinc finger protein 124)
- ZNF292 (zinc finger protein 292)
- ZNF518A (zinc finger protein 518A)
- TYW5 (tRNA-yW synthesizing protein 5)
- LCOR (ligand dependent nuclear receptor corepressor)
- CHD9 (chromodomain helicase DNA binding protein 9)
- TET2 (tet methylcytosine dioxygenase 2)
- SCLT1 (sodium channel and clathrin linker 1)
- VPS13A (vacuolar protein sorting 13 homolog A)
- GDAP2 (ganglioside induced differentiation associated protein 2)
- PUS7L (pseudouridine synthase 7 like)
- TAS2R30 (taste 2 receptor member 30)
- ZBTB37 (zinc finger and BTB domain containing 37)
- ZNF805 (zinc finger protein 805)
- VPS13B (vacuolar protein sorting 13 homolog B)
- POU5F2 (POU domain class 5, transcription factor 2)
- ZNF81 (zinc finger protein 81)
- POU2F1 (POU class 2 homeobox 1)
- MBD5 (methyl-CpG binding domain protein 5)
- N4BP2L2 (NEDD4 binding protein 2 like 2)
- RICTOR (RPTOR independent companion of MTOR complex 2)
- ANKRD36B (ankyrin repeat domain 36B)
- SREK1 (splicing regulatory glutamic acid and lysine rich protein 1)
- CD160 (CD160 molecule)
- ZNF493 (zinc finger protein 493)
- SHPRH (SNF2 histone linker PHD RING helicase)
- TAS2R13 (taste 2 receptor member 13)
- ANKRD36 (ankyrin repeat domain 36)
- BRWD1 (bromodomain and WD repeat domain containing 1)
- AGO3 (argonaute RISC catalytic component 3)
- ZNF451 (zinc finger protein 451)
- MON2 (MON2 regulator of endosome-to-Golgi trafficking)
- C6orf163 (chromosome 6 open reading frame 163)
- WDR74 (WD repeat domain 74)
- KMT2C (lysine methyltransferase 2C)
- PHIP (PHIP subunit of CUL4-Ring ligase complex)
- ZNF141 (zinc finger protein 141)
- INO80D (INO80 complex subunit D)
- GPR52 (G protein-coupled receptor 52)
- ZNF417 (zinc finger protein 417)
- GCNT7 (glucosaminyl (N-acetyl) transferase family member 7)
- PROX2 (prospero homeobox 2)
- EBLN2 (endogenous Bornavirus like nucleoprotein 2)
- TMEM161B (transmembrane protein 161B)
- ZNF808 (zinc finger protein 808)
- OCLM
- ANKAR (ankyrin and armadillo repeat containing)
- HELZ (helicase with zinc finger)
- USF3 (upstream transcription factor family member 3)
- HYCC2 (hyccin PI4KA lipid kinase complex subunit 2)
- SMG1 (SMG1 nonsense mediated mRNA decay associated PI3K related kinase)
- TAS2R43 (taste 2 receptor member 43)
- BAZ2B (bromodomain adjacent to zinc finger domain 2B)
- ATAD2B (ATPase family AAA domain containing 2B)
- TRIM13 (tripartite motif containing 13)
- ABHD18 (abhydrolase domain containing 18)
- TAS2R31 (taste 2 receptor member 31)
- TNRC6B (trinucleotide repeat containing adaptor 6B)
